# Absence of alpha granules

Organism: Homo sapiens
Source: Human Phenotype Ontology gene annotations

A lack of platelet alpha granules. This typically results in the gray appearance of platelets in giemsa stained blood smears.

Genes with this phenotype in their diseases (1):
- GFI1B (growth factor independent 1B transcriptional repressor): platelet-type bleeding disorder 17 (OMIM:187900, 12/12)

Identifier: HP:0012526
Synonyms: Gray platelets; Grey platelets
Parent terms: is a Abnormal number of alpha granules
